# acetolactate synthase complex

Organism: Canis lupus familiaris
Source: Gene Ontology annotations
Aspect: cellular component
Evidence codes: IEA electronic annotation

A dimeric (a large and a small chain) or tetrameric (two large and two small chains) enzyme complex. Catalyzes the formation of acetolactate from pyruvate.

Genes annotated directly (1):
- HACL2 (2-hydroxyacyl-CoA lyase 2): part of, IEA

Identifier: GO:0005948
Synonyms: acetohydroxyacid synthase complex
Parent terms: is a transferase complex; part of cytoplasm
